Relations of Homo sapiens RPF2 in curated interaction databases, through Pathway Commons

RPF2 interacts with AATF (BioGRID) [PMID 26344197, 31363146]; ABT1 (BioGRID) [PMID 33961781]; ACE2 (BioGRID) [PMID 36057605]; ADARB1 (BioGRID) [PMID 33961781]; AHNAK (IntAct/BioGRID) [PMID 30021884]; ANLN (BioGRID) [PMID 31586073]; APOBEC3C (BioGRID) [PMID 33961781]; APP (BioGRID) [PMID 21832049]; ATG16L1 (BioGRID) [PMID 30196744]; AXL (IntAct/BioGRID) [PMID 35384245]; BIRC3 (BioGRID) [PMID 30948266]; BRD4 (BioGRID) [PMID 30554943]; BRD7 (BioGRID) [PMID 30940648]; CBX6 (BioGRID) [PMID 33961781]; CC2D2A (IntAct/BioGRID) [PMID 26638075]; CCDC137 (BioGRID) [PMID 33961781]; CCDC140 (BioGRID) [PMID 33961781]; CCNF (BioGRID) [PMID 36114006]; CDKL2 (IntAct/BioGRID) [PMID 32707033]; CEP152 (IntAct/BioGRID) [PMID 26638075]; CEP162 (IntAct/BioGRID) [PMID 26638075]; CEP164 (IntAct/BioGRID) [PMID 26638075]; CFTR (IntAct) [PMID 36012204]; CHCHD1 (BioGRID) [PMID 32877691]; CHMP4C (BioGRID) [PMID 31586073].
RPF2 interacts with CIT (BioGRID) [PMID 31586073]; CNBP (IntAct/BioGRID) [PMID 28514442, 33961781]; CTSS (BioGRID) [PMID 34709727]; CUL7 (BioGRID) [PMID 24711643]; DDRGK1 (BioGRID) [PMID 32807901]; DDX18 (BioGRID) [PMID 26344197]; DDX21 (BioGRID) [PMID 33961781]; DDX24 (BioGRID) [PMID 26344197]; DDX56 (BioGRID) [PMID 26344197]; DGCR8 (IntAct/BioGRID) [PMID 28514442, 33961781]; DHX15 (BioGRID) [PMID 26344197]; DKC1 (BioGRID) [PMID 26344197]; DLG2 (IntAct/BioGRID) [PMID 32296183]; DNAJB6 (BioGRID) [PMID 33957083]; DNAJC8 (BioGRID) [PMID 33957083]; DNAJC9 (BioGRID) [PMID 33957083]; DNTTIP2 (IntAct/BioGRID) [PMID 30021884]; DOT1L (BioGRID) [PMID 35850772]; EBNA1BP2 (BioGRID) [PMID 26344197]; ECT2 (BioGRID) [PMID 31586073]; EIF2AK2 (IntAct/BioGRID) [PMID 32707033]; EP300 (BioGRID) [PMID 33742100]; ERGIC2 (BioGRID) [PMID 34079125]; ESR1 (IntAct/BioGRID) [PMID 31527615]; ESR2 (IntAct/BioGRID) [PMID 21182203, 29509190].
RPF2 interacts with FANCD2 (BioGRID) [PMID 31180492]; FBXO6 (BioGRID) [PMID 22268729]; FGFBP1 (BioGRID) [PMID 33961781]; FKBP5 (BioGRID) [PMID 35271311]; FTSJ3 (BioGRID) [PMID 26344197]; G3BP2 (IntAct/BioGRID) [PMID 19615732]; GABARAP (IntAct) [PMID 20562859]; GPATCH4 (IntAct/BioGRID) [PMID 28514442, 33961781]; GRB7 (IntAct/BioGRID) [PMID 31980649]; GRSF1 (BioGRID) [PMID 29395067, 32877691]; GSK3B (IntAct/BioGRID) [PMID 17353931]; GTPBP4 (BioGRID) [PMID 26344197]; H1-1 (IntAct/BioGRID) [PMID 26186194, 28514442, 33961781]; H1-2 (BioGRID) [PMID 33961781]; H1-4 (BioGRID) [PMID 33961781]; H1-6 (IntAct/BioGRID) [PMID 28514442]; HMGN2 (IntAct/BioGRID) [PMID 30021884]; HMGN4 (BioGRID) [PMID 33961781]; HNRNPCL2 (BioGRID) [PMID 33961781]; HNRNPL (BioGRID) [PMID 28611215]; HSCB (IntAct/BioGRID) [PMID 28380382]; IFI16 (IntAct/BioGRID) [PMID 25665578, 25693804]; IL17B (BioGRID) [PMID 33961781]; ILF2 (BioGRID) [PMID 26186194]; JUN (IntAct) [PMID 25609649].
RPF2 interacts with KIF14 (BioGRID) [PMID 31586073]; KIF23 (BioGRID) [PMID 31586073]; KNOP1 (IntAct/BioGRID) [PMID 28514442, 33961781]; KRR1 (BioGRID) [PMID 26344197]; L1TD1 (IntAct) [PMID 25702638]; LGALS9 (BioGRID) [PMID 31995728]; LGR4 (BioGRID) [PMID 24639526]; LIN28A (BioGRID) [PMID 33961781]; LMNA (BioGRID) [PMID 25948554]; LYAR (BioGRID) [PMID 33961781]; MAB21L2 (IntAct/BioGRID) [PMID 30833792]; MACROH2A2 (IntAct/BioGRID) [PMID 28514442, 33961781]; MAGEB2 (BioGRID) [PMID 33961781]; MAK16 (IntAct/BioGRID) [PMID 28514442, 33961781]; MAP4K4 (BioGRID) [PMID 32640226]; MECP2 (IntAct/BioGRID) [PMID 28514442, 33961781]; MEN1 (BioGRID) [PMID 35850772]; MERTK (IntAct/BioGRID) [PMID 35384245]; MKI67 (IntAct/BioGRID) [PMID 26949251]; MKRN1 (BioGRID) [PMID 32460013]; MNDA (IntAct/BioGRID) [PMID 25665578]; MTDH (BioGRID) [PMID 22199357]; MTERF3 (BioGRID) [PMID 32877691]; MTRFR (BioGRID) [PMID 32877691]; MYBBP1A (BioGRID) [PMID 33961781].
RPF2 interacts with MYC (BioGRID) [PMID 29467282, 35013218, 36424410]; MYCN (BioGRID) [PMID 35013218]; NCL (BioGRID) [PMID 27049334]; NEIL1 (BioGRID) [PMID 33961781]; NIFK (IntAct/BioGRID) [PMID 26186194, 26344197, 28514442, 33961781]; NLE1 (BioGRID) [PMID 37689310]; NMRAL1 (BioGRID) [PMID 31796584]; NOC2L (BioGRID) [PMID 26344197]; NOP2 (BioGRID) [PMID 26344197, 33961781]; NOP53 (IntAct/BioGRID) [PMID 28514442, 33961781]; NPM1 (IntAct/BioGRID) [PMID 26186194, 28514442, 33961781, 35271311]; NPM3 (BioGRID) [PMID 33961781]; NR2C2 (BioGRID) [PMID 30463901]; NSA2 (IntAct/BioGRID) [PMID 26186194, 26344197, 28514442, 33961781]; NXF1 (BioGRID) [PMID 22658674]; OASL (IntAct/BioGRID) [PMID 30833792, 33961781]; OBSL1 (BioGRID) [PMID 24711643, 31343991]; OTUD6B (IntAct/BioGRID) [PMID 19615732]; PDCD11 (BioGRID) [PMID 33961781]; PDGFB (IntAct/BioGRID) [PMID 28514442, 33961781]; PES1 (BioGRID) [PMID 26344197]; PIM3 (IntAct/BioGRID) [PMID 32707033]; PNMA8A (BioGRID) [PMID 33961781]; PRC1 (BioGRID) [PMID 31586073]; PRDM5 (IntAct/BioGRID) [PMID 28514442].
RPF2 interacts with PRKRA (BioGRID) [PMID 33961781]; PRR11 (IntAct/BioGRID) [PMID 26186194, 28514442]; PTEN (BioGRID) [PMID 32249768]; PTPN6 (BioGRID) [PMID 27432908]; PUM3 (BioGRID) [PMID 26344197]; PURG (BioGRID) [PMID 33961781]; RANBP9 (BioGRID) [PMID 35833506]; RARA (BioGRID) [PMID 26186194, 28514442, 33961781, 35271311]; RBM28 (BioGRID) [PMID 33961781]; RBM34 (IntAct/BioGRID) [PMID 28514442, 33961781]; RBM39 (BioGRID) [PMID 28302793]; RBM4 (IntAct/BioGRID) [PMID 28514442, 33961781]; RBM4B (BioGRID) [PMID 33961781]; RC3H1 (BioGRID) [PMID 30209976]; RC3H2 (BioGRID) [PMID 30209976]; REXO4 (BioGRID) [PMID 33961781]; RHOBTB2 (BioGRID) [PMID 31871319]; RND2 (BioGRID) [PMID 31871319]; RNF113A (BioGRID) [PMID 35819319]; RNF151 (BioGRID) [PMID 33961781]; RNF2 (BioGRID) [PMID 24457600]; RPF1 (BioGRID) [PMID 26344197]; RPL10 (BioGRID) [PMID 33961781]; RPL11 (BioGRID) [PMID 33961781]; RPL13 (BioGRID) [PMID 33961781].
RPF2 interacts with RPL13A (BioGRID) [PMID 33961781]; RPL14 (IntAct/BioGRID) [PMID 26186194, 28514442, 33961781]; RPL15 (BioGRID) [PMID 33961781]; RPL18 (IntAct/BioGRID) [PMID 28514442]; RPL28 (BioGRID) [PMID 33961781]; RPL3 (BioGRID) [PMID 33961781]; RPL30 (IntAct/BioGRID) [PMID 28514442, 33961781]; RPL31 (BioGRID) [PMID 33961781]; RPL35 (BioGRID) [PMID 33961781]; RPL36 (BioGRID) [PMID 33961781]; RPL37A (IntAct/BioGRID) [PMID 28514442, 33961781]; RPL4 (BioGRID) [PMID 33961781]; RPL7A (BioGRID) [PMID 33961781]; RPL8 (BioGRID) [PMID 26186194, 33961781]; RPLP0 (BioGRID) [PMID 33961781]; RPS14 (IntAct/BioGRID) [PMID 28514442]; RPS3A (BioGRID) [PMID 33961781]; RPS6 (IntAct/BioGRID) [PMID 29568061]; RPS8 (BioGRID) [PMID 26186194]; RRP15 (BioGRID) [PMID 26344197]; RRP1B (IntAct) [PMID 20926688]; RRP8 (IntAct/BioGRID) [PMID 28514442, 33961781]; RRS1 (IntAct/BioGRID) [PMID 26344197, 28514442, 30021884, 33961781]; RSL1D1 (BioGRID) [PMID 33961781]; SAP30 (IntAct/BioGRID) [PMID 30021884].
RPF2 interacts with SART3 (IntAct/BioGRID) [PMID 19615732]; SEM1 (BioGRID) [PMID 24515614]; SIRT7 (BioGRID) [PMID 22586326]; SLC16A11 (IntAct) [PMID 28666119]; SMURF1 (BioGRID) [PMID 34662580]; SNIP1 (BioGRID) [PMID 30404004]; SNRNP70 (BioGRID) [PMID 29802200]; SPICE1 (IntAct/BioGRID) [PMID 26638075]; SRP14 (BioGRID) [PMID 33961781]; SRPK1 (IntAct/BioGRID) [PMID 32707033]; SRPK2 (IntAct/BioGRID) [PMID 32707033, 33961781]; SRPK3 (IntAct/BioGRID) [PMID 32707033, 33961781]; SRSF1 (BioGRID) [PMID 33961781]; SRSF5 (BioGRID) [PMID 33961781]; SRSF6 (BioGRID) [PMID 33961781]; STAU1 (BioGRID) [PMID 29395067, 30948266]; STIP1 (BioGRID) [PMID 33239621]; SURF6 (BioGRID) [PMID 33961781]; TMEM17 (IntAct/BioGRID) [PMID 26638075]; TRIM67 (BioGRID) [PMID 36215168]; TUB (BioGRID) [PMID 33961781]; TUBB (BioGRID) [PMID 34079125]; U2AF2 (IntAct/BioGRID) [PMID 28514442]; UFL1 (BioGRID) [PMID 32807901]; UTP14A (BioGRID) [PMID 26344197].
RPF2 interacts with UVRAG (IntAct) [PMID 20562859]; VPS33B (BioGRID) [PMID 29778605]; WWP2 (BioGRID) [PMID 31048545]; YBX1 (IntAct) [PMID 23986595]; ZBTB2 (BioGRID) [PMID 33301849]; ZBTB47 (BioGRID) [PMID 33961781]; ZBTB48 (IntAct/BioGRID) [PMID 28514442]; ZC3H10 (BioGRID) [PMID 33961781]; ZC3H18 (BioGRID) [PMID 29298432]; ZC3H3 (IntAct/BioGRID) [PMID 26186194, 28514442, 33961781]; ZNF2 (IntAct/BioGRID) [PMID 28514442, 33961781]; ZNF346 (BioGRID) [PMID 33961781]; ZNF467 (BioGRID) [PMID 33961781]; ZNF48 (BioGRID) [PMID 33961781]; ZNF668 (BioGRID) [PMID 33961781]; ZNF692 (IntAct/BioGRID) [PMID 28514442]; ZNF71 (BioGRID) [PMID 33961781].